ovulation from ovarian follicle
Homo sapiens, Harmonizome dataset GO Biological Process Annotations 2015

The process leading to the rupture of the follicle, releasing the centrally located oocyte into the oviduct. An example of this is found in Mus musculus. (Gene Ontology, GO_0001542)

Link: http://amigo.geneontology.org/amigo/term/GO:0001542
Set type: biological process

Genes (8):
- NOS3 (nitric oxide synthase 3)
- SIRT1 (sirtuin 1)
- AFP (alpha fetoprotein)
- LEP (leptin)
- ADAMTS1 (ADAM metallopeptidase with thrombospondin type 1 motif 1)
- PGR (progesterone receptor)
- FOXO3 (forkhead box O3)
- MMP19 (matrix metallopeptidase 19)
